Organism: Homo sapiens
Source: miEAA, NPInter mature

microRNAs (35):
hsa-miR-106a-3p, hsa-miR-106b-3p, hsa-miR-1249-3p, hsa-miR-135b-5p, hsa-miR-136-3p, hsa-miR-138-2-3p, hsa-miR-145-3p, hsa-miR-199a-5p, hsa-miR-199b-5p, hsa-miR-20b-3p, hsa-miR-21-3p, hsa-miR-214-5p, hsa-miR-296-3p, hsa-miR-302d-3p, hsa-miR-328-3p, hsa-miR-335-3p, hsa-miR-34a-3p, hsa-miR-34c-5p, hsa-miR-449a, hsa-miR-449b-3p, hsa-miR-488-3p, hsa-miR-489-3p, hsa-miR-491-3p, hsa-miR-5195-3p, hsa-miR-519d-3p,
hsa-miR-520a-5p, hsa-miR-520c-3p, hsa-miR-526b-3p, hsa-miR-590-3p, hsa-miR-6088, hsa-miR-665, hsa-miR-670-5p, hsa-miR-7-2-3p, hsa-miR-892c-3p, hsa-miR-93-3p

microRNA set: SNRK-AS1
